PMC10290283-biol-2022-0622-sm3.pdf-107-ZNF808 ZNF808
Homo sapiens, Enrichr library Rummagene transcription factors

Study: PMC10290283
Set type: gene sets mined from supplementary tables of open-access papers
Resource: https://rummagene.com/

Genes (39):
HGFAC, KCNN4, CAMK2N2, ST3GAL5, HTATSF1, IL18, ULK3, GGCT, DPM2, OR4N2, RECQL4, GOT1, MTHFD1, LPIN3, CD163, DMGDH, SDHAF4, OR4N4C, SLC12A6, PRRT2, OR4N4, ABCD2, SLC2A6, HINT1, MRPL57,
SLC4A1, TIMM22, JMJD6, PYROXD1, BANF1, FAM20B, SREBF1, CTF1, GPX1, EIF2AK3, RIMOC1, RGS18, LRRTM2, OXTR
